Organism: Candida albicans SC5314
Source: Gene Ontology annotations
Aspect: molecular function
Evidence codes: IBA biological aspect of ancestor

Genes annotated directly (1):
- HYU1: enables, IBA

GO term: 5-oxoprolinase (ATP-hydrolyzing) activity
Catalysis of the reaction: 5-oxo-L-proline + ATP + 2 H2O = L-glutamate + ADP + 2 H+ + phosphate.
Identifier: GO:0017168
Parent terms: is a hydrolase activity, acting on carbon-nitrogen (but not peptide) bonds, in cyclic amides
